notch2
Homo sapiens, Harmonizome dataset GeneRIF Biological Term Annotations

notch 2. This gene encodes a member of the Notch family. Members of this Type 1 transmembrane protein family share structural characteristics including an extracellular domain consisting of multiple epidermal growth factor-like (EGF) repeats, and an intracellular domain consisting of multiple, different domain types. Notch family members play a role in a variety of developmental processes by controlling cell fate decisions. The Notch signaling network is an evolutionarily conserved intercellular signaling pathway which regulates interactions between physically adjacent cells. In Drosophilia, notch interaction with its cell-bound ligands (delta, serrate) establishes an intercellular signaling pathway that plays a key role in development. Homologues of the notch-ligands have also been identified in human, but precise interactions between these ligands and the human notch homologues remain to be determined. This protein is cleaved in the trans-Golgi network, and presented on the cell surface as a heterodimer. This protein functions as a receptor for membrane bound ligands, and may play a role in vascular, renal and hepatic development. Two transcript variants encoding different isoforms have been found for this gene. [provided by RefSeq, Jan 2011] (NCBI Entrez Gene Database, 4853)

Set type: biological term
Association: gene-biological term associations from literature-supported statements describing functions of genes
Measurement: association by literature curation

Genes (29):
ADAM17 BIRC5 CDKN1B DLL1 DLL4 ERBB2 FCER2 FLT3 FOS GRN GSK3B HEY2 JAG1 JUN JUNB JUND MIR107 MIR143 MMP9 NOTCH1 NOTCH2 NOTCH3 NOTCH4 NTN1 PTGS2
RBPJ SIX1 TGFB1 TNC
